# GO0051926 negative regulation of calcium ion transport

Organism: Homo sapiens
Source: miEAA, miRWalk GO mature

microRNAs (30):
- hsa-let-7a-5p
- hsa-let-7b-5p
- hsa-let-7c-5p
- hsa-miR-100-5p
- hsa-miR-101-3p
- hsa-miR-124-3p
- hsa-miR-1256
- hsa-miR-128-3p
- hsa-miR-132-3p
- hsa-miR-137-3p
- hsa-miR-143-3p
- hsa-miR-155-5p
- hsa-miR-16-5p
- hsa-miR-17-3p
- hsa-miR-17-5p
- hsa-miR-181a-5p
- hsa-miR-1908-5p
- hsa-miR-21-5p
- hsa-miR-221-3p
- hsa-miR-222-3p
- hsa-miR-26b-5p
- hsa-miR-296-3p
- hsa-miR-31-5p
- hsa-miR-320a-3p
- hsa-miR-335-5p
- hsa-miR-3934-5p
- hsa-miR-652-3p
- hsa-miR-744-5p
- hsa-miR-98-5p
- hsa-miR-99a-5p
